Structure: coelomic epithelium of gonad primordium
Species: Mus musculus
Database: Alliance of Genome Resources curated wild-type expression
Identifier: EMAPA:27564
Parent terms: is a genitourinary system epithelium; part of gonad primordium
Aspect: anatomical structure

Genes expressed here (2):
- Gata4 (GATA binding protein 4): (TS17, immunohistochemistry) PMID:25224227
- Rspo1 (R-spondin 1): (TS17, RNA in situ) PMID:17041600
